PD139608
Homo sapiens, Probes & Drugs

Targets (4):
- F13A1 (coagulation factor XIII A chain): covalent; biochemical pActivity 6.3
- TGM1 (transglutaminase 1): biochemical pActivity 5.01
- TGM2 (transglutaminase 2): covalent; biochemical pActivity 5.52; cellular pActivity 5.52
- TGM3 (transglutaminase 3): covalent
